Organism: Homo sapiens
Source: DisGeNET, curated associations
Class: Disease or Syndrome

Associated genes (4):
- TSEN34 (tRNA splicing endonuclease subunit 34): score 0.30; CTD; 1 papers
- TSEN2 (tRNA splicing endonuclease subunit 2): score 0.30; CTD; 1 papers
- MEGF10 (multiple EGF like domains 10): score 0.30; CTD; 1 papers
- TSEN54 (tRNA splicing endonuclease subunit 54): score 0.30; CTD; 1 papers

Disease: Esophageal Dysphagia
UMLS: C0267072
